Organism: Caenorhabditis elegans
Source: Alliance of Genome Resources disease annotations
Evidence codes: IEA electronic annotation

Associated genes (1):
- ogt-1 (UDP-N-acetylglucosamine--peptide N-acetylglucosaminyltransferase;protein O-GlcNAc transferase): implicated via orthology, IEA based on OGT (Hsa), sxc (Dme)

Disease: non-syndromic X-linked intellectual disability 106
A non-syndromic X-linked intellectual disability that has material basis in hemizygous mutation in OGT on chromosome Xq13.1.
Identifier: DOID:0080240
Synonyms: INTELLECTUAL DISABILITY, X-LINKED 106; MRX106; XLID106; X-linked intellectual developmental disorder 106; X-linked mental retardation 106
Parent terms: is a non-syndromic X-linked intellectual disability
